Pathway: Mitochondrial translation
Organism: Rattus norvegicus
Source: Reactome, Enrichment Map gene sets
Note: members projected from human orthologs
Identifier: R-RNO-5368287.1

Genes (104):
- AC132020.1
- Chchd1 (coiled-coil-helix-coiled-coil-helix domain containing 1)
- Dap3 (death associated protein 3)
- Eral1 (Era-like 12S mitochondrial rRNA chaperone 1)
- Gadd45gip1 (GADD45G interacting protein 1)
- Gfm1 (G elongation factor, mitochondrial 1)
- Gfm2 (GTP dependent ribosome recycling factor mitochondrial 2)
- Kgd4 (alpha-ketoglutarate dehydrogenase subunit 4)
- Malsu1 (mitochondrial assembly of ribosomal large subunit 1)
- Mief1 (mitochondrial elongation factor 1)
- Mrpl1 (mitochondrial ribosomal protein L1)
- Mrpl10 (mitochondrial ribosomal protein L10)
- Mrpl11 (mitochondrial ribosomal protein L11)
- Mrpl12 (mitochondrial ribosomal protein L12)
- Mrpl13 (mitochondrial ribosomal protein L13)
- Mrpl14 (mitochondrial ribosomal protein L14)
- Mrpl15 (mitochondrial ribosomal protein L15)
- Mrpl16 (mitochondrial ribosomal protein L16)
- Mrpl17 (mitochondrial ribosomal protein L17)
- Mrpl18 (mitochondrial ribosomal protein L18)
- Mrpl19 (mitochondrial ribosomal protein L19)
- Mrpl2 (mitochondrial ribosomal protein L2)
- Mrpl20 (mitochondrial ribosomal protein L20)
- Mrpl21 (mitochondrial ribosomal protein L21)
- Mrpl22 (mitochondrial ribosomal protein L22)
- Mrpl23 (mitochondrial ribosomal protein L23)
- Mrpl24 (mitochondrial ribosomal protein L24)
- Mrpl27 (mitochondrial ribosomal protein L27)
- Mrpl28 (mitochondrial ribosomal protein L28)
- Mrpl3 (mitochondrial ribosomal protein L3)
- Mrpl30 (mitochondrial ribosomal protein L30)
- Mrpl32 (mitochondrial ribosomal protein L32)
- Mrpl33 (mitochondrial ribosomal protein L33)
- Mrpl34 (mitochondrial ribosomal protein L34)
- Mrpl35 (mitochondrial ribosomal protein L35)
- Mrpl36 (mitochondrial ribosomal protein L36)
- Mrpl37 (mitochondrial ribosomal protein L37)
- Mrpl38 (mitochondrial ribosomal protein L38)
- Mrpl39 (mitochondrial ribosomal protein L39)
- Mrpl4 (mitochondrial ribosomal protein L4)
- Mrpl40 (mitochondrial ribosomal protein L40)
- Mrpl41 (mitochondrial ribosomal protein L41)
- Mrpl42 (mitochondrial ribosomal protein L42)
- Mrpl43 (mitochondrial ribosomal protein L43)
- Mrpl44 (mitochondrial ribosomal protein L44)
- Mrpl45 (mitochondrial ribosomal protein L45)
- Mrpl46 (mitochondrial ribosomal protein L46)
- Mrpl47 (mitochondrial ribosomal protein L47)
- Mrpl48 (mitochondrial ribosomal protein L48)
- Mrpl49 (mitochondrial ribosomal protein L49)
- Mrpl50 (mitochondrial ribosomal protein L50)
- Mrpl51 (mitochondrial ribosomal protein L51)
- Mrpl54 (mitochondrial ribosomal protein L54)
- Mrpl55 (mitochondrial ribosomal protein L55)
- Mrpl57 (mitochondrial ribosomal protein L57)
- Mrpl58 (mitochondrial ribosomal protein L58)
- Mrpl9 (mitochondrial ribosomal protein L9)
- Mrps10 (mitochondrial ribosomal protein S10)
- Mrps11 (mitochondrial ribosomal protein S11)
- Mrps12 (mitochondrial ribosomal protein S12)
- Mrps14 (mitochondrial ribosomal protein S14)
- Mrps15 (mitochondrial ribosomal protein S15)
- Mrps16 (mitochondrial ribosomal protein S16)
- Mrps17 (mitochondrial ribosomal protein S17)
- Mrps18a (mitochondrial ribosomal protein S18A)
- Mrps18b (mitochondrial ribosomal protein S18B)
- Mrps18c (mitochondrial ribosomal protein S18C)
- Mrps2 (mitochondrial ribosomal protein S2)
- Mrps21 (mitochondrial ribosomal protein S21)
- Mrps22 (mitochondrial ribosomal protein S22)
- Mrps23 (mitochondrial ribosomal protein S23)
- Mrps24 (mitochondrial ribosomal protein S24)
- Mrps25 (mitochondrial ribosomal protein S25)
- Mrps26 (mitochondrial ribosomal protein S26)
- Mrps27 (mitochondrial ribosomal protein S27)
- Mrps28 (mitochondrial ribosomal protein S28)
- Mrps30 (mitochondrial ribosomal protein S30)
- Mrps31 (mitochondrial ribosomal protein S31)
- Mrps33 (mitochondrial ribosomal protein S33)
- Mrps34 (mitochondrial ribosomal protein S34)
- Mrps35 (mitochondrial ribosomal protein S35)
- Mrps5 (mitochondrial ribosomal protein S5)
- Mrps6 (mitochondrial ribosomal protein S6)
- Mrps7 (mitochondrial ribosomal protein S7)
- Mrps9 (mitochondrial ribosomal protein S9)
- Mrrf (mitochondrial ribosome recycling factor)
- mt-Atp6 (ATP synthase 6, mitochondrial)
- mt-Atp8 (ATP synthase 8, mitochondrial)
- mt-Co1 (cytochrome c oxidase I, mitochondrial)
- mt-Co2 (cytochrome c oxidase II, mitochondrial)
- mt-Co3 (cytochrome c oxidase III, mitochondrial)
- mt-Cytb (cytochrome b, mitochondrial)
- mt-Nd1 (NADH dehydrogenase 1, mitochondrial)
- mt-Nd2 (NADH dehydrogenase 2, mitochondrial)
- mt-Nd3 (NADH dehydrogenase 3, mitochondrial)
- mt-Nd4 (NADH dehydrogenase 4, mitochondrial)
- mt-Nd4l (NADH dehdrogenase 4L, mitochondrial)
- mt-Nd5 (NADH dehydrogenase 5, mitochondrial)
- mt-Nd6 (NADH dehydrogenase 6, mitochondrial)
- Mtrf1 (mitochondrial translation release factor 1)
- Mtrf1l (mitochondrial translation release factor 1 like)
- Ndufab1 (NADH:ubiquinone oxidoreductase subunit AB1)
- Oxa1l (OXA1L mitochondrial inner membrane insertase)
- Ptcd3 (Pentatricopeptide repeat domain 3)
